Set: gossypol CTD 00006052
Species: Homo sapiens
Database: Enrichr library DSigDB
Set type: genes related to a drug: targets, kinase assay hits, perturbation signatures and literature links
Resource: http://tanlab.ucdenver.edu/DSigDB/DSigDBv1.0/

Genes (68):
- RGS4 (regulator of G protein signaling 4)
- MAPT (microtubule associated protein tau)
- THRB (thyroid hormone receptor beta)
- ALOX15B (arachidonate 15-lipoxygenase type B)
- FGFR3 (fibroblast growth factor receptor 3)
- MTOR (mechanistic target of rapamycin kinase)
- POLB (DNA polymerase beta)
- PDGFA (platelet derived growth factor subunit A)
- BCL2L11 (BCL2 like 11)
- BBC3 (BCL2 binding component 3)
- VCP (valosin containing protein)
- MDK (midkine)
- AR (androgen receptor)
- ABCB1 (ATP binding cassette subfamily B member 1)
- FEN1 (flap structure-specific endonuclease 1)
- CASP1 (caspase 1)
- CASP3 (caspase 3)
- GALK1 (galactokinase 1)
- MAP4K2 (mitogen-activated protein kinase kinase kinase kinase 2)
- ID1 (inhibitor of DNA binding 1)
- KAT2A (lysine acetyltransferase 2A)
- CASP7 (caspase 7)
- FGF2 (fibroblast growth factor 2)
- DRD1 (dopamine receptor D1)
- GAA (alpha glucosidase)
- HPGD (15-hydroxyprostaglandin dehydrogenase)
- TYMP (thymidine phosphorylase)
- MCL1 (MCL1 apoptosis regulator, BCL2 family member)
- RECQL (RecQ like helicase)
- VDR (vitamin D receptor)
- HSD17B10 (hydroxysteroid 17-beta dehydrogenase 10)
- S1PR4 (sphingosine-1-phosphate receptor 4)
- MAPK1 (mitogen-activated protein kinase 1)
- ATXN2 (ataxin 2)
- CBX1 (chromobox 1)
- CCL2 (C-C motif chemokine ligand 2)
- PPARD (peroxisome proliferator activated receptor delta)
- YES1 (YES proto-oncogene 1, Src family tyrosine kinase)
- EPHB4 (EPH receptor B4)
- BCL2L1 (BCL2 like 1)
- POLK (DNA polymerase kappa)
- CXCL1 (C-X-C motif chemokine ligand 1)
- STK33 (serine/threonine kinase 33)
- ATAD5 (ATPase family AAA domain containing 5)
- PTGER2 (prostaglandin E receptor 2)
- BLM (BLM RecQ like helicase)
- LAMA5 (laminin subunit alpha 5)
- EHMT2 (euchromatic histone lysine methyltransferase 2)
- USP1 (ubiquitin specific peptidase 1)
- SLC12A5 (solute carrier family 12 member 5)
- TDP1 (tyrosyl-DNA phosphodiesterase 1)
- KDM4E (lysine demethylase 4E)
- ARSA (arylsulfatase A)
- CASP9 (caspase 9)
- BAZ2B (bromodomain adjacent to zinc finger domain 2B)
- MPHOSPH8 (M-phase phosphoprotein 8)
- POLI (DNA polymerase iota)
- TP53 (tumor protein p53)
- ESR2 (estrogen receptor 2)
- CYP3A4 (cytochrome P450 family 3 subfamily A member 4)
- ESR1 (estrogen receptor 1)
- USP2 (ubiquitin specific peptidase 2)
- CYP19A1 (cytochrome P450 family 19 subfamily A member 1)
- PIN1 (peptidylprolyl cis/trans isomerase, NIMA-interacting 1)
- TSHR (thyroid stimulating hormone receptor)
- CYP1A2 (cytochrome P450 family 1 subfamily A member 2)
- EIF4G1 (eukaryotic translation initiation factor 4 gamma 1)
- SMAD3 (SMAD family member 3)
